L-amino-acid oxidase activity
Canis lupus familiaris, Gene Ontology annotations

Catalysis of the reaction: an L-alpha-amino acid + H2O + O2 = a 2-oxocarboxylate + H2O2 + NH4+.

Identifier: GO:0001716
Parent terms: is a primary methylamine oxidase activity
Aspect: molecular function
Evidence codes: IBA biological aspect of ancestor; IEA electronic annotation

Genes annotated directly (2):
- LOC482436 (L-amino-acid oxidase-like): enables, IEA; IBA
- IL4I1 (interleukin 4 induced 1): enables, IEA; IBA
